Organism: Homo sapiens
Source: Harmonizome dataset DrugBank Drug Targets
Set type: drug
Association: protein-drug associations by manual literature curation
Measurement: association by literature curation

Genes (12):
ABCB1, ABCC2, CYP1A2, CYP2B6, CYP2C19, CYP2C8, CYP2C9, CYP3A5, CYP3A7, RALBP1, SCN5A, UGT2B7

Gene set: Carbamazepine
A dibenzoazepine that is 5H-dibenzo[b,f]azepine carrying a carbamoyl substituent at the azepine nitrogen, used as an anticonvulsant. (Chemical Entities of Biological Interest Ontology, CHEBI_3387)
Link: http://www.drugbank.ca/drugs/DB00564
